LRAT
Homo sapiens, Harmonizome dataset Pathway Commons Protein-Protein Interactions

lecithin retinol acyltransferase (phosphatidylcholine--retinol O-acyltransferase). The protein encoded by this gene localizes to the endoplasmic reticulum, where it catalyzes the esterification of all-trans-retinol into all-trans-retinyl ester. This reaction is an important step in vitamin A metabolism in the visual system. Mutations in this gene have been associated with early-onset severe retinal dystrophy and Leber congenital amaurosis 14. Alternative splicing results in multiple transcript variants. [provided by RefSeq, Aug 2014] (NCBI Entrez Gene Database, 9227)

Link: http://www.ncbi.nlm.nih.gov/gene/9227
Set type: interacting protein
Association: protein-protein associations from low-throughput or high-throughput protein-protein interaction data
Measurement: association by data aggregation

Genes (2):
RBP1, RBP2
